Disease: Charcot-Marie-Tooth disease type 4F
Species: Danio rerio
Database: Alliance of Genome Resources disease annotations
Description: A Charcot-Marie-Tooth disease type 4 that has material basis in homozygous or compound heterozygous mutation in the periaxin gene (PRX) on chromosome 19q13.
Identifier: DOID:0110193
Synonyms: Charcot-Marie-Tooth disease, demyelinating, type 4F; CMT4F
Parent terms: is a Charcot-Marie-Tooth disease type 4; is a autosomal recessive disease
Evidence codes: IEA electronic annotation

Associated genes (1):
- prx (periaxin): implicated via orthology, IEA based on PRX (Hsa)
